Organism: Danio rerio
Source: FishEnrichr library WikiPathways 2018
Set type: genes taking part in a curated pathway

Genes (27):
- cat (catalase)
- cyba (cytochrome b-245 alpha chain)
- cyp1a (cytochrome P450, family 1, subfamily A)
- fosab (Fos proto-oncogene, AP-1 transcription factor subunit b)
- gclc (glutamate-cysteine ligase, catalytic subunit)
- gpx1a (glutathione peroxidase 1a)
- gpx3 (glutathione peroxidase 3)
- gsr (glutathione-disulfide reductase)
- gstt1a (glutathione S-transferase theta 1a)
- gstt1b (glutathione S-transferase theta 1b)
- hmox1a (heme oxygenase 1a)
- junba (JunB proto-oncogene, AP-1 transcription factor subunit a)
- maoa (monoamine oxidase a)
- mapk10 (mitogen-activated protein kinase 10)
- mapk14a (mitogen-activated protein kinase 14a)
- mgst1.1 (microsomal glutathione S-transferase 1.1)
- nfixa (nuclear factor I/Xa)
- nfkb1 (nuclear factor of kappa light polypeptide gene enhancer in B-cells 1)
- nqo1 (NAD(P)H dehydrogenase, quinone 1)
- sod1 (superoxide dismutase 1, soluble)
- sod2 (superoxide dismutase 2, mitochondrial)
- sod3b (superoxide dismutase 3, extracellular b)
- sp1 (sp1 transcription factor)
- txn2 (thioredoxin 2)
- txnrd2.2 (thioredoxin reductase 2, tandem duplicate 2)
- txnrd3 (thioredoxin reductase 3)
- xdh (xanthine dehydrogenase)

Set: Oxidative Stress WP1372
